Diacylglycerol lipase alpha (DAGLA)
Therapeutic Target Database, patented-recorded target

Gene: DAGLA
Synonyms: Sn1-specific diacylglycerol lipase alpha; Neural stem cell-derived dendrite regulator; NSDDR; KIAA0659; DGL-alpha; C11orf11
Class: Carboxylic ester hydrolase
EC number: EC 3.1.1.-
Function: Catalyzes the hydrolysis of diacylglycerol (DAG) to 2-arachidonoyl-glycerol (2-AG), the most abundant endocannabinoid in tissues. Required for axonal growth during development and for retrograde synaptic signaling at mature synapses.

Drugs by highest clinical status
Patented: PMID29053063-Compound-15 (inhibitor)
Investigative: RHC80267 (inhibitor)
